Organism: Homo sapiens
Source: Enrichr library BioPlex 2017
Set type: proteins that physically interact with the named protein or belong to its complex
Resource: http://bioplex.hms.harvard.edu/

Genes (10):
- CALML3 (calmodulin like 3)
- CALML5 (calmodulin like 5)
- IGHG2 (immunoglobulin heavy constant gamma 2 (G2m marker))
- IGKC (immunoglobulin kappa constant)
- S100A7 (S100 calcium binding protein A7)
- SERPINB2 (serpin family B member 2)
- SERPINB5 (serpin family B member 5)
- STARD7 (StAR related lipid transfer domain containing 7)
- TRIM29 (tripartite motif containing 29)
- TYMP (thymidine phosphorylase)

Gene set: KIAA0907
